Organism: Homo sapiens
Source: Gene Ontology annotations
Aspect: biological process
Evidence codes: IBA biological aspect of ancestor; IEA electronic annotation; IMP mutant phenotype; TAS traceable author statement

Genes annotated directly (19):
- ACTL6A (actin like 6A): involved in, IMP PMID:26340092; IEA
- ACTR5 (actin related protein 5): involved in, IMP PMID:26340092; IEA
- ACTR8 (actin related protein 8): involved in, IMP PMID:26340092; IEA
- ATRX (ATRX chromatin remodeler): involved in, IEA
- CENPV (centromere protein V): involved in, IMP PMID:18772885; IBA
- INO80 (INO80 complex ATPase subunit): involved in, IMP PMID:26340092; IEA
- INO80B (INO80 complex subunit B): involved in, IMP PMID:26340092
- INO80C (INO80 complex subunit C): involved in, IMP PMID:26340092
- INO80D (INO80 complex subunit D): involved in, IMP PMID:26340092
- INO80E (INO80 complex subunit E): involved in, IMP PMID:26340092
- MAPT (microtubule associated protein tau): involved in, TAS PMID:28386764
- MCRS1 (microspherule protein 1): involved in, IMP PMID:26340092
- NFRKB (nuclear factor related to kappaB binding protein): involved in, IMP PMID:26340092; IEA
- RUVBL1 (RuvB like AAA ATPase 1): involved in, IMP PMID:26340092
- RUVBL2 (RuvB like AAA ATPase 2): involved in, IMP PMID:26340092; IEA
- TFPT (TCF3 fusion partner): involved in, IMP PMID:26340092
- UCHL5 (ubiquitin C-terminal hydrolase L5): involved in, IMP PMID:26340092; IBA
- WAPL (WAPL cohesin release factor): involved in, IEA
- YY1 (YY1 transcription factor): involved in, IMP PMID:26340092

Complexes and other annotated entities (1):
- INO80 chromatin remodeling complex: involved in, IMP PMID:26340092

Further genes annotated to more specific terms (230):
RAD50, CCT4, UPF1, TRIP13, NCAPG, DYNLL1, TNKS2, MRE11, SMARCC2, KAT5, ATR, YLPM1, CUL3, RNF4, CTPS1, NAA10, ZWINT, KLF4, PKIB, MAD2L1, NDC80, HNRNPA2B1, DYNLRB1, DYNC1LI1, PTGES3,
PARP3, SMARCD3, TERF2IP, SMG1, ERCC1, SMC6, STN1, SIRT6, NABP2, FEN1, PNKP, SMARCB1, POT1, BCL7B, C11orf98, BIRC5, XRCC1, XRCC5, NCAPH, TRIR, TPR, XRN1, CDK1, SHCBP1L, FBXO5,
SMC4, ACTL6B, PRP4K, CCNB1, ANAPC4, DCP2, BUB1B, TCP1, SETMAR, NEK6, TTK, HNRNPD, DYNC1H1, RTEL1, USP44, HNRNPA1, MAD2L2, DKC1, TINF2, ACD, TEX14, DYNLL2, AXIN2, NEK2, CCT3,
MAPK15, HASPIN, NEK7, MOS, DPF3, ANAPC7, TP53, USP7, AURKB, BCL7C, ACTB, BCL7A, ZW10, TERF2, KNTC1, ARID1B, PRAP1, PPP1R10, LMNA, PARP1, SENP6, INCENP, SPDL1, NBN, ARID2,
HSP90AA1, NCAPD2, AURKC, MACROH2A1, ANAPC2, ANAPC11, HNRNPC, BECN1, CDC20, CDK5RAP2, SLF2, ANAPC15, MAPK3, DLGAP5, LCMT1, MAP3K4, MAD2L1BP, TENT4B, MAP3K20, WRAP53, CTC1, SIRT1, SLX1A, SMARCA4, CTCF,
KNL1, SMARCD1, RIOK2, DYNLT3, NVL, BUB3, DPF1, TEN1, SMC5, ESPL1, XRCC3, SMARCC1, CENPE, KAT2B, PARN, EP300, GNL3, CCT6A, DYNLRB2, NUF2, CDC27, PHF10, PINX1, KLHL22, NSMCE2,
CDC16, PLK1, ZNF207, DPF2, MAPKAPK5, DHX36, RAD21, MAD1L1, SRC, PRKCQ, NSMCE1, MAP2K7, SKA1, SMARCE1, CDC23, IK, RB1, BRD7, SMARCD2, FBXO4, SKA3, NAT10, UBE2C, ERCC4, DDX11,
CCT5, ANAPC1, BUB1, DUSP1, CTNNB1, ZWILCH, NSMCE4A, CHFR, CCT2, HNRNPU, CENPF, NAF1, TNKS, LIG4, TACC3, GNL3L, CDK2, EXOSC10, REDIC1, TERF1, ANAPC5, RMI2, NSMCE3, HDAC8, PML,
SPC24, SPC25, EID3, TAL1, DYNLT1, GEN1, SMC2, SMARCA5, SLF1, SMARCA2, NUMA1, APC, TRAPPC12, CCT7, CCT8, DYNC1I2, CDCA8, SMG5, SMG6, BAZ1B, PIF1, ATM, HECW2, DYNC1I1, CDC6,
MYC, MAPK1, SLX4, PBRM1, ARID1A

GO term: regulation of chromosome organization
Any process that modulates the frequency, rate or extent of a process involved in the formation, arrangement of constituent parts, or disassembly of a chromosome.
Identifier: GO:0033044
Synonyms: regulation of chromosome organisation
Parent terms: is a regulation of organelle organization
Regulates: regulates chromosome organization
Child terms with annotated genes: regulation of sister chromatid cohesion (19); regulation of telomere maintenance (106); regulation of sister chromatid segregation (116); regulation of chromosome condensation (10); regulation of synaptonemal complex assembly (1); regulation of kinetochore assembly (3); negative regulation of chromosome organization (79); positive regulation of chromosome organization (97)
